Organism: Homo sapiens
Source: miEAA, NPInter mature

microRNAs (1):
- hsa-miR-125a-3p

microRNA set: FERMT1
